ZNF75D (zinc finger protein 75D)
Homo sapiens, ChEA3 tissue library, lung

Content: genes co-expressed with the factor in samples of this tissue

Co-expressed genes (300):
ATOSA, OGT, DMTF1, DDX17, VPS13C, CASD1, BLTP1, SETX, TASOR, ERAP1, MON2, AFF1, RNF213, ATG2B, CICP14, NKTR, ZDHHC17, CHD2, ZBTB40, DOP1A, SMG1, MARF1, UTRN, BTAF1, CREBZF,
LNPEP, DMXL1, ZNF518A, UBR2, ANKHD1, AKAP13, YTHDC2, SPG11, TEP1, OGA, ZNF655, AP1G2, RBM26, HECTD4, HERC1, N4BP2L2, AHSA2P, C2CD5, TIA1, TRANK1, WDFY3, PARP14, HNRNPH1, RBL2, NBPF12,
ASH1L, AKAP11, NR2C2, TSC1, DDX6, CCNT2, VPS13A, CDK13, MYO5C, SENP6, PUM2, CHD9, NFAT5, ZC3H11A, FBXO38, KHNYN, MED13L, DYRK1A, AP000769.1, MACF1, BIRC6, SLFN5, WASHC2C, TRAPPC11, NCOA2,
ZNF862, ARHGAP12, RAB11FIP1P1, DENND11, TXLNGY, BRWD1, RNF19A, KANSL1, ATM, KANSL1L, ZNF248, ATP8A1, LRRC37A4P, USP34, ANAPC4, TBCEL, TARBP1, RBM5, ETNK1, MCM3AP, KMT2C, HEATR5B, SMG1P1, PTPRM, TANC1,
DOCK9, UNC13B, MED13, TMEM161B, RAB11FIP2, ZNF33A, UBR3, PATJ, ITSN2, SREK1, SF3B1, TRMT13, ZMAT1, MYSM1, HERC2P2, MZF1, KIDINS220, CD46, PCMTD2, SMC5, GAB1, TENT2, ZMYM2, ABCA5, WDR11,
SETD2, RALGAPA2, TRIM52, PIKFYVE, ZNF189, EPB41L5, GOLGA8B, RNPC3, DYNC1LI2, VPS13D, AGAP6, CTNND1, TNKS2, EPC2, MTR, ZDHHC21, GOLGB1, USP53, JMJD1C, WSB1, PHKA2, NR3C2, MTUS1, LPIN2, USP24,
NUMA1, PCGF3, MLLT10, DNAAF9, AFDN, NPIPB4, MAGI3, ANKRD36, SPTBN1, ACIN1, PCNX1, KAT6B, SYNE1, SFTA3, SON, ARFGEF1, MYCBP2, RCOR3, DNAJB14, BCLAF1, ENOSF1, LRBA, IGIP, COL4A3, PHYKPL,
ZZEF1, NPIPB5, CPLANE1, ADGRF5, BMS1P1, AXIN2, OSBPL9, ATRX, INPP4A, CFLAR, GPCPD1, RICTOR, TMTC2, DST, MYO15B, LRRC37A2, REV1, SFSWAP, ZBED6, PPP1R21, GABPA, CUL9, CPEB2, ZKSCAN8, ZFP62,
DMXL2, MPRIP, LIMD1, SERINC5, ELK4, NOD1, MLLT6, BICRAL, BAZ2B, SYNE2, DOCK4, FBXW2, RPL6P7, FRYL, RBM12B, CABIN1, RIC1, AFF4, WWP1, FAM111A, C1RL, PCM1, PGGT1B, PDE7A, RP11-274B21.1,
KDM4C, FAM13B, SH3D19, RABGAP1, ATAD2B, UHRF2P1, WWC3, PILRB, USP9Y, SCAF11, WDR26, VPS36, KDM5D, GUCY1A2, ZFYVE16, LMO7, LIFR, SNX13, PPP1R12B, KIF13B, SLC25A27, CEP350, UBR1, HELZ, STAT2,
SPAG9, USP54, UBN2, SMARCA5, ATP11A, SP1, CH17-472G23.4, USP40, FBXO11, BTN3A3, DAPK1, KIAA0319L, CTSO, RAPH1, RAPGEF5, STAT6, EFCAB14, RP13-210D15.8, PARP9, ZNF782, RBAK, NF1, INTS6L, TTN, WNK1,
ZNF510, RC3H1, PSMD10P1, DIAPH2, ZRANB2, NAIP, ADAR, PAXBP1, DNHD1, ZFP3, LENG8, SRRM2, TUBGCP6, GPD1L, CHIC1, TBC1D2B, RGL1, TP53INP1, FAM13A, TC2N, WASH5P, KMT2D, MKLN1, GTF2I, IKBKB
